Gene list: tinf2
Organism: Homo sapiens
Source: Harmonizome dataset GeneRIF Biological Term Annotations
Set type: biological term
Association: gene-biological term associations from literature-supported statements describing functions of genes
Measurement: association by literature curation
TERF1 (TRF1)-interacting nuclear factor 2. This gene encodes one of the proteins of the shelterin, or telosome, complex which protects telomeres by allowing the cell to distinguish between telomeres and regions of DNA damage. The protein encoded by this gene is a critical part of shelterin; it interacts with the three DNA-binding proteins of the shelterin complex, and it is important for assembly of the complex. Mutations in this gene cause dyskeratosis congenita (DKC), an inherited bone marrow failure syndrome. [provided by RefSeq, Mar 2010] (NCBI Entrez Gene Database, 26277)

Genes (2):
- TINF2 (TERF1 interacting nuclear factor 2)
- ACD (ACD shelterin complex subunit and telomerase recruitment factor)
